# Ctf18 RFC-like complex

Organism: Homo sapiens
Source: Gene Ontology annotations
Aspect: cellular component
Evidence codes: IBA biological aspect of ancestor; IDA direct assay; IEA electronic annotation; NAS non-traceable author statement

A heptameric complex related to replication factor C, which loads the DNA polymerase processivity factor proliferating cell nuclear antigen (PCNA) onto DNA and plays a vital role in chromosome cohesion. In Saccharomyces the subunits are known as Ctf18p, Rfc2p, Rfc3p, Rfc4p, Rfc5p, Dcc1p, and Ctf8p.

Genes annotated directly (7):
- RFC3 (replication factor C subunit 3): part of, IDA PMID:12930902; NAS PMID:38669181
- DSCC1 (DNA replication and sister chromatid cohesion 1): part of, IDA PMID:12930902; NAS PMID:38669181; IEA; IBA
- CHTF8 (chromosome transmission fidelity factor 8): part of, IDA PMID:12930902; NAS PMID:38669181; IEA
- CHTF18 (chromosome transmission fidelity factor 18): part of, IDA PMID:12930902; NAS PMID:38669181
- RFC5 (replication factor C subunit 5): part of, IDA PMID:12930902; NAS PMID:38669181
- RFC2 (replication factor C subunit 2): part of, IDA PMID:12930902; NAS PMID:38669181
- RFC4 (replication factor C subunit 4): part of, IDA PMID:12930902; NAS PMID:38669181

Identifier: GO:0031390
Synonyms: Ctf18-RFC; Ctf18-RLC; RFC (Ctf18)
Parent terms: is a nuclear protein-containing complex; part of chromosome
